Organism: Homo sapiens
Source: DSigDB
Evidence: PubChem bioassay activity

Targets (2):
- AHR (aryl hydrocarbon receptor): Potency 48.6565 uM; AhR Potency (uM) 57.8284 uM
- CYP19A1 (cytochrome P450 family 19 subfamily A member 1)

Compound: p-Phenetidine
